negative regulation of lymphocyte activation
Homo sapiens, miEAA, miRPathDB GO Biological process mature

microRNAs (7):
- hsa-miR-106a-5p
- hsa-miR-1179
- hsa-miR-153-3p
- hsa-miR-205-5p
- hsa-miR-21-5p
- hsa-miR-3191-5p
- hsa-miR-503-3p
